organelle inner membrane
Canis lupus familiaris, Gene Ontology annotations

The inner, i.e. lumen-facing, lipid bilayer of an organelle envelope; usually highly selective to most ions and metabolites.

Identifier: GO:0019866
Parent terms: is a organelle membrane; part of organelle envelope
Child terms with annotated genes: nuclear inner membrane (36); mitochondrial inner membrane (487)
Aspect: cellular component
Further genes annotated only to more specific terms: 522
Evidence codes: IEA electronic annotation

Genes annotated directly (1):
- NEU4 (neuraminidase 4): located in, IEA
